Lipoate metabolism
Homo sapiens, EHMN, ConsensusPathDB

Genes (7):
- SLC7A1 (solute carrier family 7 member 1)
- SLC6A14 (solute carrier family 6 member 14)
- SLC22A5 (solute carrier family 22 member 5)
- SLC7A3 (solute carrier family 7 member 3)
- SLC7A2 (solute carrier family 7 member 2)
- SLC38A4 (solute carrier family 38 member 4)
- SLC5A6 (solute carrier family 5 member 6)
